Organism: Rattus norvegicus
Source: Gene Ontology annotations
Aspect: biological process
Evidence codes: ISO sequence orthology

Genes annotated directly (1):
- Mcmdc2 (minichromosome maintenance domain containing 2): acts upstream of or within, ISO

GO term: meiotic recombination nodule assembly
During meiosis, the aggregation, arrangement and bonding together of strand exchange proteins (recombinases) to form small, electron dense structures in association with meiotic chromosomes.
Identifier: GO:0007146
Parent terms: is a meiotic DNA recombinase assembly
Child terms with annotated genes: late meiotic recombination nodule assembly (1)
